Organism: Xenopus tropicalis
Source: Alliance of Genome Resources disease annotations
Evidence codes: IEA electronic annotation

Associated genes (1):
- runx2 (RUNX family transcription factor 2): marker via orthology, IEA based on Runx2 (Rno)

Further genes annotated to more specific terms (30):
- ace (angiotensin I converting enzyme)
- adipoq (adiponectin, C1Q and collagen domain containing)
- ano6 (anoctamin 6)
- apcs.2 (amyloid P component, serum, gene 2)
- apcs.3 (amyloid P component, serum gene 1)
- aspn (asporin)
- b2m (beta-2-microglobulin)
- crp.1 (C-reactive protein, pentraxin-related, gene 1)
- crp.2 (C-reactive protein, pentraxin-related, gene 2)
- cyp1a1 (cytochrome P450 family 1 subfamily A member 1)
- gdf5 (growth differentiation factor 5)
- il6 (interleukin 6)
- irak1 (interleukin 1 receptor associated kinase 1)
- jak2 (Janus kinase 2 (a protein tyrosine kinase))
- kdm5a (lysine demethylase 5A)
- LOC100497748 (thrombomodulin)
- LOC116406716 (transporter 2, ATP binding cassette subfamily B member)
- LOC116406858 (high affinity immunoglobulin gamma Fc receptor I-like)
- LOC116406860 (Fc receptor-like protein 3)
- mhc1-uaa (major histocompatibility complex, class I, UA alpha chain)
- mhc1-uca (major histocompatibility complex, class 1, UC alpha chain)
- mhc2-daa (major histocompatibility complex, class II, DA alpha)
- mhc2-dab (major histocompatibility complex, class II, DA beta)
- mthfr (methylenetetrahydrofolate reductase (NAD(P)H))
- nog (noggin)
- ptger4 (prostaglandin E receptor 4)
- tap1 (transporter 1, ATP-binding cassette, sub-family B (MDR/TAP))
- tap2 (transporter 2, ATP-binding cassette, sub-family B (MDR/TAP))
- thbd (thrombomodulin)
- vip (vasoactive intestinal peptide)

Disease: ankylosis
An arthropathy where there is a stiffness of a joint, the result of injury or disease. The rigidity may be complete or partial and may be due to inflammation of the tendinous or muscular structures outside the joint or of the tissues of the joint itself.
Identifier: DOID:227
Synonyms: ankyloses
Parent terms: is a arthropathy
Child terms with annotated genes: tarsal-carpal coalition syndrome (1); ankylosing spondylitis (28); Distal Symphalangism (2)
